microRNA set: Prion disease (part 2 of 2)
Species: Homo sapiens
Database: miEAA, KEGG mature

microRNAs, continued:
hsa-miR-4659b-5p, hsa-miR-342-3p, hsa-miR-657, hsa-miR-4741, hsa-miR-519e-5p, hsa-miR-216a-3p, hsa-miR-4690-5p, hsa-miR-1178-5p, hsa-miR-1255b-5p, hsa-miR-873-5p, hsa-miR-3140-3p, hsa-miR-208a-5p, hsa-miR-4486, hsa-miR-585-3p, hsa-miR-6739-3p, hsa-miR-19a-3p, hsa-miR-30e-5p, hsa-miR-4420, hsa-miR-6739-5p, hsa-miR-133a-3p, hsa-miR-3529-5p, hsa-miR-1264, hsa-miR-143-3p, hsa-miR-4277, hsa-miR-4465,
hsa-miR-1915-3p, hsa-miR-4746-3p, hsa-miR-4302, hsa-miR-6133, hsa-miR-532-3p, hsa-miR-4732-5p, hsa-miR-141-5p, hsa-miR-6718-5p, hsa-miR-4254, hsa-miR-4722-3p, hsa-miR-6855-5p, hsa-miR-4476, hsa-miR-519b-5p, hsa-miR-4520-3p, hsa-miR-193b-5p, hsa-miR-3665, hsa-miR-3691-5p, hsa-miR-8057, hsa-miR-5693, hsa-miR-181d-3p, hsa-miR-6831-3p, hsa-miR-15a-5p, hsa-miR-376a-5p, hsa-miR-3159, hsa-miR-5691,
hsa-miR-5697, hsa-miR-1306-5p, hsa-miR-152-3p, hsa-miR-3065-3p, hsa-miR-297, hsa-miR-2355-5p, hsa-miR-6866-5p, hsa-miR-3161, hsa-miR-5579-3p, hsa-miR-4676-3p, hsa-miR-10a-5p, hsa-miR-1261, hsa-miR-384, hsa-miR-3920, hsa-miR-3198, hsa-miR-6515-3p, hsa-miR-3139, hsa-miR-134-3p, hsa-miR-153-3p, hsa-miR-4524a-5p, hsa-miR-6842-5p, hsa-miR-2392, hsa-miR-4662a-3p, hsa-miR-3928-3p, hsa-miR-3153,
hsa-miR-182-5p, hsa-miR-6756-3p, hsa-miR-3192-3p, hsa-miR-658, hsa-miR-4284, hsa-miR-4694-3p, hsa-let-7b-5p, hsa-miR-3180-5p, hsa-miR-7157-5p, hsa-miR-31-3p, hsa-miR-221-3p, hsa-miR-8059, hsa-miR-874-3p, hsa-miR-197-3p, hsa-miR-2115-5p, hsa-miR-548d-5p, hsa-miR-3190-3p, hsa-miR-609, hsa-miR-4707-5p, hsa-miR-4638-5p, hsa-miR-6751-5p, hsa-miR-4798-3p, hsa-miR-548h-5p, hsa-miR-3179, hsa-let-7f-1-3p,
hsa-miR-548y, hsa-miR-6768-3p, hsa-miR-6868-3p, hsa-miR-4768-5p, hsa-miR-23a-3p, hsa-miR-2467-3p, hsa-miR-4666a-3p, hsa-miR-302f, hsa-miR-4722-5p, hsa-miR-548bb-3p, hsa-miR-4446-5p, hsa-miR-5190, hsa-miR-3201, hsa-miR-602, hsa-miR-548ak, hsa-miR-6728-3p, hsa-miR-362-3p, hsa-miR-331-3p, hsa-miR-7158-3p, hsa-miR-7-2-3p, hsa-miR-365a-3p, hsa-miR-6720-5p, hsa-miR-4484, hsa-miR-18a-3p, hsa-miR-1200,
hsa-miR-627-5p, hsa-miR-6864-3p, hsa-miR-29a-3p, hsa-miR-323b-3p, hsa-miR-6722-5p, hsa-miR-494-3p, hsa-miR-103a-2-5p, hsa-miR-3138, hsa-miR-4716-3p, hsa-miR-548j-5p, hsa-miR-409-5p, hsa-miR-4756-5p, hsa-miR-3174, hsa-miR-512-3p, hsa-miR-567, hsa-miR-190a-3p, hsa-miR-202-3p, hsa-miR-5007-5p, hsa-miR-31-5p, hsa-miR-199a-3p, hsa-miR-6736-5p, hsa-miR-1-3p, hsa-miR-6769a-5p, hsa-miR-6741-5p, hsa-miR-106b-3p,
hsa-miR-518d-5p, hsa-miR-4640-3p, hsa-miR-154-3p, hsa-miR-3190-5p, hsa-miR-3689c, hsa-miR-615-3p, hsa-miR-4640-5p, hsa-miR-4688, hsa-miR-1233-5p, hsa-miR-4526, hsa-miR-559, hsa-miR-4671-3p, hsa-miR-433-3p, hsa-miR-3184-5p, hsa-miR-4433b-5p, hsa-miR-9-5p, hsa-miR-545-3p, hsa-miR-7150, hsa-miR-6777-3p, hsa-miR-4725-3p, hsa-miR-4701-5p, hsa-miR-3187-5p, hsa-miR-6889-3p, hsa-miR-2115-3p, hsa-miR-4639-3p,
hsa-miR-6504-5p, hsa-miR-6741-3p, hsa-miR-26b-3p, hsa-miR-6875-5p, hsa-miR-548a-3p, hsa-miR-6505-5p, hsa-miR-7515, hsa-miR-6801-3p, hsa-miR-586, hsa-miR-545-5p, hsa-miR-4701-3p, hsa-miR-3121-3p, hsa-miR-1236-5p, hsa-miR-6888-5p, hsa-miR-4454, hsa-miR-4733-5p, hsa-miR-664a-3p, hsa-miR-138-5p, hsa-miR-191-5p, hsa-miR-3074-5p, hsa-miR-4478, hsa-miR-6874-3p, hsa-miR-548g-3p, hsa-miR-5704, hsa-miR-5006-3p,
hsa-miR-6894-5p, hsa-miR-6124, hsa-miR-522-3p, hsa-miR-7154-3p, hsa-miR-652-3p, hsa-miR-302b-3p, hsa-miR-4797-5p, hsa-miR-6865-5p, hsa-miR-1265, hsa-miR-181a-2-3p, hsa-miR-548k, hsa-miR-6510-5p, hsa-miR-223-3p, hsa-miR-3685, hsa-miR-6890-3p, hsa-miR-4699-3p, hsa-miR-6750-5p, hsa-miR-6780b-5p, hsa-miR-6854-5p, hsa-miR-4703-3p, hsa-miR-1285-3p, hsa-miR-3926, hsa-miR-659-3p, hsa-miR-4790-3p, hsa-miR-587,
hsa-miR-106a-3p, hsa-miR-4651, hsa-miR-466, hsa-miR-1225-3p, hsa-miR-7112-3p, hsa-miR-34c-3p, hsa-miR-4677-5p, hsa-miR-548z, hsa-miR-548au-3p, hsa-miR-5590-5p, hsa-miR-4766-5p, hsa-miR-5197-3p, hsa-miR-5587-5p, hsa-miR-7151-3p, hsa-miR-7854-3p, hsa-miR-4666b, hsa-miR-548n, hsa-miR-1321, hsa-miR-136-5p, hsa-miR-4433a-5p, hsa-miR-3672, hsa-miR-93-3p, hsa-miR-424-5p, hsa-miR-6721-5p, hsa-miR-1286,
hsa-miR-6846-3p, hsa-miR-664b-3p, hsa-miR-5197-5p, hsa-miR-625-3p, hsa-miR-4252, hsa-miR-146b-3p, hsa-miR-4524b-3p, hsa-miR-216b-5p, hsa-miR-488-5p, hsa-miR-5187-5p, hsa-miR-3688-3p, hsa-miR-3189-3p, hsa-miR-6800-5p, hsa-miR-6757-3p, hsa-miR-526a-5p, hsa-miR-140-3p, hsa-miR-4765, hsa-miR-20a-3p, hsa-miR-3938, hsa-miR-6832-3p, hsa-miR-378g, hsa-miR-4711-5p, hsa-miR-4482-5p, hsa-miR-5787, hsa-miR-1827,
hsa-miR-548aw, hsa-miR-15b-3p, hsa-miR-3692-3p, hsa-miR-4481, hsa-miR-1267, hsa-miR-6829-5p, hsa-miR-4325, hsa-miR-4463, hsa-miR-3622b-5p, hsa-miR-1180-3p, hsa-miR-541-3p, hsa-miR-513c-5p, hsa-miR-454-3p, hsa-miR-1277-3p, hsa-miR-3927-3p, hsa-miR-3974, hsa-miR-873-3p, hsa-miR-6088, hsa-miR-340-3p, hsa-miR-5001-5p, hsa-miR-130b-5p, hsa-miR-548g-5p, hsa-miR-583, hsa-miR-5003-5p, hsa-miR-920,
hsa-miR-6508-3p, hsa-miR-106b-5p, hsa-miR-194-5p, hsa-miR-3173-5p, hsa-miR-519c-3p, hsa-miR-4458, hsa-miR-523-5p, hsa-miR-199a-5p, hsa-miR-6513-3p, hsa-miR-6811-5p, hsa-miR-3116, hsa-miR-592, hsa-miR-5590-3p, hsa-miR-4781-3p, hsa-miR-6845-3p, hsa-miR-6893-5p, hsa-miR-98-5p, hsa-miR-4536-5p, hsa-miR-4786-5p, hsa-miR-6835-3p, hsa-miR-744-5p, hsa-miR-6873-3p, hsa-miR-3605-3p, hsa-miR-22-3p, hsa-miR-193a-3p,
hsa-miR-4650-3p, hsa-miR-4652-3p, hsa-miR-4672, hsa-miR-5093, hsa-miR-486-3p, hsa-miR-924, hsa-miR-5094, hsa-miR-377-3p, hsa-miR-25-5p, hsa-miR-4789-5p, hsa-miR-8060, hsa-miR-4762-5p, hsa-miR-519a-5p, hsa-miR-6751-3p, hsa-miR-935, hsa-miR-6813-5p, hsa-miR-3183, hsa-miR-5683, hsa-miR-6128, hsa-miR-1914-5p, hsa-miR-6764-5p, hsa-miR-6765-3p, hsa-miR-6731-5p, hsa-miR-892a, hsa-miR-1293,
hsa-let-7a-2-3p, hsa-miR-1537-5p, hsa-miR-619-5p, hsa-miR-3911, hsa-miR-28-3p, hsa-miR-548av-5p, hsa-miR-6752-3p, hsa-miR-6873-5p, hsa-miR-6815-5p, hsa-let-7a-5p, hsa-miR-520d-5p, hsa-miR-4726-3p, hsa-miR-4649-5p, hsa-miR-7856-5p, hsa-miR-6127, hsa-miR-1305, hsa-miR-6862-5p, hsa-miR-1260a, hsa-miR-6758-3p, hsa-miR-1289, hsa-miR-6761-3p, hsa-miR-6807-5p, hsa-miR-3150a-3p, hsa-miR-524-5p, hsa-miR-4525,
hsa-miR-29a-5p, hsa-miR-3978, hsa-miR-6810-3p, hsa-miR-4496, hsa-miR-4781-5p, hsa-miR-6760-3p, hsa-miR-3189-5p, hsa-miR-6840-3p, hsa-miR-4329, hsa-miR-6747-3p, hsa-miR-195-3p, hsa-miR-219b-3p, hsa-miR-138-2-3p, hsa-miR-7853-5p, hsa-miR-6847-5p, hsa-miR-518a-5p, hsa-miR-3124-3p, hsa-miR-518e-3p, hsa-miR-513a-5p, hsa-miR-3199, hsa-miR-7107-3p, hsa-miR-892c-5p, hsa-miR-5583-3p, hsa-miR-4728-5p, hsa-miR-5692c,
hsa-miR-215-5p, hsa-miR-548as-3p, hsa-miR-1245b-3p, hsa-miR-6852-3p, hsa-miR-7852-3p, hsa-miR-6507-5p, hsa-miR-1244, hsa-miR-4735-3p, hsa-miR-4294, hsa-miR-423-3p, hsa-miR-34a-3p, hsa-miR-4723-5p, hsa-miR-296-3p, hsa-miR-4469, hsa-miR-548ao-3p, hsa-miR-939-3p, hsa-miR-3667-3p, hsa-miR-3130-3p, hsa-miR-6831-5p, hsa-miR-8077, hsa-miR-377-5p, hsa-miR-1268a, hsa-miR-194-3p, hsa-let-7f-2-3p, hsa-miR-4301,
hsa-miR-548au-5p, hsa-miR-6781-5p, hsa-miR-425-5p, hsa-miR-6786-5p, hsa-miR-1227-3p, hsa-miR-101-5p, hsa-miR-6733-5p, hsa-miR-6822-5p, hsa-miR-4487, hsa-miR-122b-3p, hsa-miR-3130-5p, hsa-miR-1282, hsa-miR-885-5p, hsa-miR-6817-3p, hsa-let-7c-5p, hsa-miR-1237-3p, hsa-miR-7159-3p, hsa-miR-654-5p, hsa-miR-608, hsa-miR-6792-3p, hsa-miR-3914, hsa-miR-378a-3p, hsa-miR-5581-3p, hsa-miR-16-1-3p, hsa-miR-1301-3p,
hsa-miR-143-5p, hsa-miR-6867-5p, hsa-miR-4775, hsa-miR-607, hsa-miR-4270, hsa-miR-130b-3p, hsa-miR-200a-3p, hsa-miR-516b-3p, hsa-miR-122-5p, hsa-miR-4423-3p, hsa-miR-1288-5p, hsa-miR-3907, hsa-miR-4438, hsa-miR-6868-5p, hsa-miR-6083, hsa-miR-6760-5p, hsa-miR-5591-3p, hsa-miR-4769-5p, hsa-miR-361-3p, hsa-miR-8089, hsa-miR-526b-3p, hsa-miR-3134, hsa-miR-4736, hsa-miR-302c-3p, hsa-miR-6755-3p,
hsa-miR-3915, hsa-miR-92a-1-5p, hsa-miR-381-3p, hsa-miR-3679-3p, hsa-miR-570-3p, hsa-miR-4643, hsa-miR-520b-3p, hsa-miR-4673, hsa-miR-3197, hsa-let-7c-3p, hsa-miR-5571-3p, hsa-miR-5579-5p, hsa-miR-654-3p, hsa-miR-1197, hsa-miR-548ai, hsa-miR-6828-5p, hsa-miR-23b-3p, hsa-miR-500a-5p, hsa-miR-4795-5p, hsa-miR-3652, hsa-miR-4735-5p, hsa-miR-8067, hsa-miR-548ba, hsa-miR-640, hsa-miR-375-3p,
hsa-miR-203b-5p, hsa-miR-28-5p, hsa-miR-922, hsa-let-7f-5p, hsa-miR-134-5p, hsa-miR-30b-3p, hsa-miR-3663-3p, hsa-miR-6508-5p, hsa-miR-490-3p, hsa-miR-4661-3p, hsa-miR-4518, hsa-miR-4719, hsa-miR-591, hsa-miR-3678-3p, hsa-miR-4762-3p, hsa-miR-493-5p, hsa-miR-4778-5p, hsa-miR-548s, hsa-miR-2116-5p, hsa-miR-942-5p, hsa-miR-6504-3p, hsa-miR-1306-3p, hsa-miR-4646-5p, hsa-miR-4281, hsa-miR-3922-3p,
hsa-miR-642a-3p, hsa-miR-4512, hsa-miR-6744-3p, hsa-miR-196a-3p, hsa-miR-4292, hsa-miR-4784, hsa-miR-181b-2-3p, hsa-miR-6775-3p, hsa-miR-296-5p, hsa-miR-3529-3p, hsa-miR-3650, hsa-miR-4430, hsa-miR-3657, hsa-miR-148b-5p, hsa-miR-320e, hsa-miR-3185, hsa-miR-6836-5p, hsa-miR-6871-3p, hsa-miR-1266-3p, hsa-miR-363-5p, hsa-miR-30c-2-3p, hsa-miR-527, hsa-miR-218-1-3p, hsa-miR-7109-5p, hsa-miR-548aa,
hsa-miR-6895-5p, hsa-miR-155-3p, hsa-miR-4433b-3p, hsa-miR-4428, hsa-miR-4645-5p, hsa-miR-4646-3p, hsa-miR-513b-5p, hsa-miR-27a-3p, hsa-miR-105-5p, hsa-miR-3689d, hsa-miR-183-5p, hsa-miR-766-3p, hsa-miR-4789-3p, hsa-miR-107, hsa-miR-4731-3p, hsa-miR-4286, hsa-miR-4649-3p, hsa-miR-507, hsa-miR-643, hsa-miR-345-3p, hsa-miR-4776-3p, hsa-miR-500b-3p, hsa-miR-361-5p, hsa-miR-4280, hsa-miR-4747-5p,
hsa-miR-6511b-3p, hsa-miR-6874-5p, hsa-miR-1207-3p, hsa-miR-6769b-3p, hsa-miR-1183, hsa-miR-4313, hsa-miR-4724-3p, hsa-miR-627-3p, hsa-miR-3691-3p, hsa-miR-6134, hsa-miR-487a-3p, hsa-miR-25-3p, hsa-miR-186-3p, hsa-miR-338-3p, hsa-miR-4303, hsa-miR-671-5p, hsa-miR-877-3p, hsa-miR-4662a-5p, hsa-miR-373-3p, hsa-miR-3934-3p, hsa-miR-744-3p, hsa-miR-1910-5p, hsa-miR-4533, hsa-miR-875-3p, hsa-miR-125a-3p,
hsa-miR-371b-5p, hsa-miR-6781-3p, hsa-miR-4288, hsa-miR-503-5p, hsa-miR-504-5p, hsa-miR-1260b, hsa-miR-32-3p, hsa-miR-590-5p, hsa-miR-8052, hsa-miR-6848-3p, hsa-miR-548ah-5p, hsa-miR-376b-3p, hsa-miR-199b-5p, hsa-miR-6746-5p, hsa-miR-1297, hsa-miR-6505-3p, hsa-miR-15b-5p, hsa-miR-548bb-5p, hsa-miR-383-5p, hsa-miR-1268b, hsa-miR-10a-3p, hsa-miR-26a-1-3p, hsa-miR-4435, hsa-miR-6801-5p, hsa-miR-1224-3p,
hsa-miR-891b, hsa-miR-6849-3p, hsa-miR-1226-3p, hsa-miR-363-3p, hsa-miR-214-3p, hsa-miR-6785-5p, hsa-miR-6076, hsa-miR-6882-5p, hsa-miR-1304-3p, hsa-miR-181b-5p, hsa-let-7g-5p, hsa-miR-4801, hsa-miR-222-5p, hsa-miR-4312, hsa-miR-125b-1-3p, hsa-miR-520d-3p, hsa-miR-302e, hsa-miR-569, hsa-miR-6818-5p, hsa-miR-548j-3p, hsa-miR-1229-3p, hsa-miR-544b, hsa-miR-548ab, hsa-miR-6748-5p, hsa-miR-6830-5p,
hsa-miR-4318, hsa-miR-3664-3p, hsa-miR-3186-3p, hsa-miR-3118, hsa-miR-4633-3p, hsa-miR-4755-5p, hsa-miR-4418, hsa-miR-6738-5p, hsa-miR-4796-5p, hsa-miR-8064, hsa-miR-7159-5p, hsa-miR-5189-5p, hsa-miR-548x-3p, hsa-miR-6780a-3p, hsa-miR-621, hsa-miR-3613-3p, hsa-miR-3927-5p, hsa-miR-4666a-5p, hsa-miR-3674, hsa-miR-625-5p, hsa-miR-1292-5p, hsa-miR-5701, hsa-miR-632, hsa-miR-340-5p, hsa-miR-4530,
hsa-miR-4319, hsa-miR-1180-5p, hsa-miR-2114-5p, hsa-miR-365b-5p, hsa-miR-6812-5p, hsa-miR-4477a, hsa-miR-181a-5p, hsa-miR-4796-3p, hsa-miR-212-3p, hsa-miR-6819-5p, hsa-miR-1273h-5p, hsa-miR-6499-3p, hsa-miR-518f-5p, hsa-miR-3605-5p, hsa-miR-6165, hsa-miR-6132, hsa-miR-518e-5p, hsa-miR-1909-3p, hsa-miR-888-5p, hsa-miR-656-3p, hsa-miR-4716-5p, hsa-miR-548ae-5p, hsa-miR-5003-3p, hsa-miR-1279, hsa-miR-2276-3p,
hsa-miR-4432, hsa-miR-451b, hsa-miR-877-5p, hsa-miR-3658, hsa-miR-6759-3p, hsa-miR-4664-5p, hsa-miR-7110-5p, hsa-miR-4467, hsa-miR-4317, hsa-miR-5587-3p, hsa-miR-4799-5p, hsa-miR-449b-3p, hsa-miR-4455, hsa-let-7i-5p, hsa-miR-889-3p, hsa-miR-519a-3p, hsa-miR-514b-5p, hsa-miR-448, hsa-miR-6511a-3p, hsa-miR-571, hsa-miR-148b-3p, hsa-miR-483-3p, hsa-miR-548aj-3p, hsa-miR-4529-5p, hsa-miR-4635,
hsa-miR-99a-5p, hsa-miR-6795-5p, hsa-miR-1914-3p, hsa-miR-4263, hsa-miR-663a, hsa-miR-3919, hsa-miR-6865-3p, hsa-miR-5695, hsa-miR-4534, hsa-miR-876-5p, hsa-miR-4295, hsa-miR-6783-5p, hsa-miR-5589-5p, hsa-miR-4300, hsa-miR-1295a, hsa-miR-4514, hsa-miR-568, hsa-miR-450a-2-3p, hsa-miR-515-5p, hsa-miR-125b-5p, hsa-miR-550a-3p, hsa-miR-8072, hsa-miR-506-3p, hsa-miR-3941, hsa-miR-7850-5p,
hsa-miR-4670-3p, hsa-miR-6812-3p, hsa-miR-6771-3p, hsa-miR-6500-5p, hsa-miR-4291, hsa-miR-767-3p, hsa-miR-6833-5p, hsa-miR-1179, hsa-miR-20b-3p, hsa-miR-3155b, hsa-miR-6795-3p, hsa-miR-1587, hsa-miR-320a-3p, hsa-miR-5698, hsa-miR-455-5p, hsa-miR-30c-1-3p, hsa-miR-548i, hsa-miR-6794-5p, hsa-miR-5582-5p, hsa-miR-1468-3p, hsa-miR-4774-3p, hsa-miR-29c-3p, hsa-miR-520c-5p, hsa-miR-616-3p, hsa-miR-183-3p,
hsa-miR-548b-5p, hsa-miR-197-5p, hsa-miR-184, hsa-miR-221-5p, hsa-miR-624-3p, hsa-miR-3655, hsa-miR-4311, hsa-miR-4692, hsa-miR-1255a, hsa-miR-1249-5p, hsa-miR-612, hsa-miR-486-5p, hsa-miR-5001-3p, hsa-miR-548f-3p, hsa-miR-4704-5p, hsa-miR-130a-3p, hsa-miR-1231, hsa-miR-3622b-3p, hsa-miR-3164, hsa-miR-7107-5p, hsa-miR-4645-3p, hsa-miR-760, hsa-miR-5591-5p, hsa-miR-6786-3p, hsa-miR-6513-5p,
hsa-miR-5692a, hsa-miR-5011-5p, hsa-miR-6857-5p, hsa-miR-4460, hsa-miR-5195-3p, hsa-miR-6502-3p, hsa-miR-642a-5p, hsa-miR-1228-3p, hsa-miR-665, hsa-miR-6511b-5p, hsa-miR-4482-3p, hsa-miR-301a-3p, hsa-miR-548ar-5p, hsa-miR-6852-5p, hsa-miR-3614-5p, hsa-miR-4793-5p, hsa-miR-3682-5p, hsa-miR-4424, hsa-miR-4684-5p, hsa-miR-376b-5p, hsa-miR-7113-3p, hsa-miR-224-3p, hsa-miR-2053, hsa-miR-8061, hsa-miR-4498,
hsa-miR-422a, hsa-miR-3176, hsa-miR-7153-3p, hsa-miR-210-3p, hsa-miR-330-5p, hsa-miR-6783-3p, hsa-miR-4773, hsa-miR-411-5p, hsa-miR-4262, hsa-miR-6073, hsa-miR-3120-3p, hsa-miR-668-3p, hsa-miR-3173-3p, hsa-miR-629-3p, hsa-miR-3667-5p, hsa-miR-4326, hsa-miR-423-5p, hsa-miR-4642, hsa-miR-1199-5p, hsa-miR-4257, hsa-miR-511-3p, hsa-miR-6847-3p, hsa-miR-3156-5p, hsa-miR-208a-3p, hsa-miR-382-3p,
hsa-miR-6878-3p, hsa-miR-6856-5p, hsa-miR-374c-3p, hsa-miR-6734-5p, hsa-miR-6512-5p, hsa-miR-8088, hsa-miR-5196-3p, hsa-miR-203a-5p, hsa-miR-5189-3p, hsa-miR-520e-3p, hsa-miR-181b-3p, hsa-miR-4793-3p, hsa-miR-329-3p, hsa-miR-550a-5p, hsa-miR-6872-3p, hsa-miR-6735-3p, hsa-miR-6829-3p, hsa-miR-6755-5p, hsa-miR-1224-5p, hsa-miR-6732-3p, hsa-miR-7155-5p, hsa-miR-5685, hsa-miR-7977, hsa-miR-4260, hsa-miR-8082,
hsa-miR-9500, hsa-miR-7152-5p, hsa-miR-3689b-3p, hsa-miR-556-5p, hsa-miR-548ae-3p, hsa-miR-5700, hsa-miR-6860, hsa-miR-6787-3p
